GO term: intermediate filament-based process
Species: Rattus norvegicus
Database: Gene Ontology annotations
Description: Any cellular process that depends upon or alters the intermediate filament cytoskeleton, that part of the cytoskeleton comprising intermediate filaments and their associated proteins.
Identifier: GO:0045103
Parent terms: is a cellular process
Child terms with annotated genes: intermediate filament cytoskeleton organization (83)
Aspect: biological process
Evidence codes: IBA biological aspect of ancestor; ISO sequence orthology; TAS traceable author statement

Genes annotated directly (10):
- Krt15 (keratin 15): involved in, TAS PMID:15085952
- Krt81 (keratin 81): involved in, TAS PMID:15085952
- Krt39 (keratin 39): involved in, TAS PMID:15085952
- Krt24 (keratin 24): involved in, TAS PMID:15085952
- Gfap (glial fibrillary acidic protein): acts upstream of or within, ISO
- Krt17 (keratin 17): involved in, TAS PMID:15085952
- Sync (syncoilin, intermediate filament protein): acts upstream of or within, ISO | involved in, IBA
- Krt83 (keratin 83): involved in, TAS PMID:15085952
- Krt76 (keratin 76): involved in, TAS PMID:15085952
- Vim (vimentin): acts upstream of or within, ISO

Further genes annotated to more specific terms (77):
- Shh (sonic hedgehog signaling molecule)
- Krt42 (keratin 42)
- Krt6c (keratin 6c)
- Krt31 (keratin 31)
- Krt20 (keratin 20)
- Krt77 (keratin 77)
- Krt72 (keratin 72)
- Ppl (periplakin)
- Krt82 (keratin 82)
- Raf1 (Raf-1 proto-oncogene, serine/threonine kinase)
- Krt7 (keratin 7)
- Atf2 (activating transcription factor 2)
- Krt12 (keratin 12)
- LOC120093742 (keratin, type II cytoskeletal 6A-like)
- Eppk1 (epiplakin 1)
- Pkp1 (plakophilin 1)
- Krt90 (keratin 90)
- Krt16 (keratin 16)
- Evpl (envoplakin)
- Arhgef28 (Rho guanine nucleotide exchange factor 28)
- Klhl24 (kelch-like family member 24)
- Krt6a (keratin 6A)
- Krt71 (keratin 71)
- Krt27 (keratin 27)
- Krt9 (keratin 9)
- Atp8a2 (ATPase phospholipid transporting 8A2)
- Des (desmin)
- Krt35 (keratin 35)
- Bfsp1 (beaded filament structural protein 1)
- Agfg1 (ArfGAP with FG repeats 1)
- Krt8 (keratin 8)
- Nefm (neurofilament medium chain)
- Krt25 (keratin 25)
- Krt75 (keratin 75)
- Cln8 (CLN8, transmembrane ER and ERGIC protein)
- Ina (internexin neuronal intermediate filament protein, alpha)
- Krt26 (keratin 26)
- Prph (peripherin)
- Krt33a (keratin 33A)
- Krt28 (keratin 28)
- Krt2 (keratin 2)
- Dsp (desmoplakin)
- Mtm1 (myotubularin 1)
- Bfsp2 (beaded filament structural protein 2)
- AABR07001416.1
- Krt4 (keratin 4)
- Macf1 (microtubule-actin crosslinking factor 1)
- Tchh (trichohyalin)
- Vps54 (VPS54 subunit of GARP complex)
- Nefh (neurofilament heavy chain)
- Krt18 (keratin 18)
- Krt73 (keratin 73)
- Krt19 (keratin 19)
- Tor1a (torsin family 1, member A)
- Synm (synemin)
- Atxn3 (ataxin 3)
- Krt84 (keratin 84)
- Krt5 (keratin 5)
- Ndel1 (nudE neurodevelopment protein 1-like 1)
- Krt1 (keratin 1)
- Csnk1a1 (casein kinase 1, alpha 1)
- Nefl (neurofilament light chain)
- Plec (plectin)
- Krt10 (keratin 10)
- Sod1 (superoxide dismutase 1)
- Bbln (bublin coiled coil protein)
- Krt13 (keratin 13)
- LOC102553726 (keratin, type II cytoskeletal 6A-like)
- Krt80 (keratin 80)
- Pkp2 (plakophilin 2)
- Dst (dystonin)
- Dnajb6 (DnaJ heat shock protein family (Hsp40) member B6)
- Krt14 (keratin 14)
- Krt40 (keratin 40)
- Flg (filaggrin)
- Krt78 (keratin 78)
- Sack1h (scaffolding CK1 anchoring protein H)
